abnormal sarcolemma morphology
Mus musculus (genes given as human orthologs), Harmonizome dataset MPO Gene-Phenotype Associations

any structural anomaly in the plasma membrane of a muscle fiber that is capable of conducting electrical impulses (Mammalian Phenotype Ontology, MP_0004121)

Link: http://www.informatics.jax.org/searches/Phat.cgi?id=MP:0004121
Set type: phenotype
Association: gene-phenotype associations from phenotyping studies of knockout mice
Measurement: association by various assays depending on phenotype

Genes (11):
CAPN3, CAV3, CHKB, COL12A1, COL13A1, DMD, DYSF, LAMA2, PTCD2, SGCA, SGCB
